Set: RAB5C
Species: Homo sapiens
Database: Harmonizome dataset Pathway Commons Protein-Protein Interactions
Description: RAB5C, member RAS oncogene family. Members of the Rab protein family are small GTPases of the Ras superfamily that are thought to ensure fidelity in the process of docking and/or fusion of vesicles with their correct acceptor compartment (Han et al., 1996 [PubMed 8646882]).[supplied by OMIM, Nov 2010] (NCBI Entrez Gene Database, 5878)
Link: http://www.ncbi.nlm.nih.gov/gene/5878
Set type: interacting protein
Association: protein-protein associations from low-throughput or high-throughput protein-protein interaction data
Measurement: association by data aggregation

Genes (1521):
AARS1, ABCE1, ABCF1, ABHD12, ABO, ABR, ACACA, ACAP2, ACAT1, ACLY, ACO2, ACOT11, ACOT13, ACOT8, ACSL1, ACSL3, ACSL4, ACSM3, ACSS2, ACTA2, ACTB, ACTBL2, ACTG1, ACTN1, ACTN4,
ACTR1A, ACTR2, ACTR3, ADAM10, ADD1, ADRM1, AFDN, AFG3L2, AGFG1, AGK, AGPS, AGR2, AHNAK, AIDA, AIFM1, AIMP1, AIMP2, AK2, AKAP8L, AKR1C1, AKR7A2, AKT1, AKT1S1, ALDH18A1, ALDH1B1,
ALDH3A2, ALDOA, ALG1, ALYREF, ANKHD1, ANKRD11, ANP32B, ANPEP, ANXA1, ANXA11, ANXA2, ANXA3, ANXA4, ANXA5, ANXA6, ANXA7, ANXA9, AP1B1, AP1G1, AP1M2, AP2A1, AP2A2, AP2B1, AP2M1, AP2S1,
AP3D1, AP3S1, APEX1, APMAP, APOBEC3C, APOE, APOL2, APP, APRT, ARAP1, ARCN1, ARF1, ARF4, ARF5, ARF6, ARFGEF1, ARFGEF2, ARHGAP1, ARHGAP35, ARHGAP8, ARHGDIB, ARHGEF1, ARHGEF10L, ARHGEF7, ARL1,
ARL2, ARL6IP1, ARL8A, ARL8B, ARPC3, ARPC4, ARRB1, ARRB2, ASAH1, ASNS, ASPH, ASPSCR1, ATAD3A, ATAD3B, ATG2A, ATG2B, ATG5, ATG7, ATM, ATP1A1, ATP1B3, ATP2A2, ATP2B4, ATP4A, ATP5F1A,
ATP5F1B, ATP5F1C, ATP5F1D, ATP5MF, ATP5MG, ATP5MK, ATP5PB, ATP5PD, ATP5PF, ATP5PO, ATP6V0C, ATP6V0D1, ATP6V1A, ATP6V1B2, ATP6V1C1, ATP6V1C2, ATP6V1D, ATP6V1E1, ATP6V1G1, ATP6V1H, ATR, ATXN10, ATXN2L, AUP1, AURKA,
AURKB, AXIN1, B3GNT1, BABAM2, BAG2, BAG5, BAG6, BAX, BAZ1A, BAZ1B, BCAP29, BCAP31, BCCIP, BET1, BIN1, BLOC1S5, BLOC1S6, BLVRB, BMP2K, BOLA2, BPNT1, BROX, BSG, BYSL, BZW1,
BZW2, C11ORF48, C11orf58, C1QBP, C3, CAB39, CACYBP, CAD, CADPS2, CALM1, CALR, CAMK2G, CAND1, CANX, CAP1, CAPG, CAPRIN1, CAPZA1, CAPZA2, CAPZB, CASK, CASP10, CASP3, CBS, CBX3,
CCAR1, CCDC124, CCDC22, CCDC47, CCDC50, CCDC85C, CCNC, CCND1, CCT2, CCT4, CCT5, CCT7, CD44, CD46, CD63, CD81, CD9, CDC42, CDC42BPB, CDC5L, CDCP1, CDIPT, CDK1, CDK19, CDK2,
CDK4, CDK5, CELF2, CENPV, CEPT1, CERS1, CES2, CFL1, CHCHD3, CHCHD6, CHD3, CHD4, CHMP1A, CHMP1B, CHMP2A, CHMP4B, CHMP5, CHP1, CIP2A, CISD2, CKAP5, CLCC1, CLDN3, CLIC2, CLIC5,
CLINT1, CLNS1A, CLPB, CLPP, CLPTM1, CLPX, CLTA, CLTB, CLTC, CLTCL1, CNBP, CNN2, CNOT1, CNPY3, COASY, COBLL1, COG1, COG3, COG4, COG6, COMMD3, COMMD5, COMT, COPA, COPB1,
COPB2, COPE, COPG1, COPG2, COPS2, COPS3, COPS4, COPS5, COPS6, COPS7A, COPS7B, COPS8, COPZ1, CORO1B, CORO1C, COX17, COX4I1, COX5A, COX6C, COXFA4, CPNE1, CPNE3, CPSF6, CPSF7, CPT2,
CRKL, CSE1L, CSK, CSNK1A1, CSNK1A1L, CSNK2A1, CSNK2A2, CSNK2B, CST4, CSTA, CSTF1, CTNNA1, CTNNB1, CTNND1, CTSD, CTSH, CUL2, CUL3, CUL4A, CYB5B, CYB5R3, CYCS, CYFIP1, CYP51A1, DAB2,
DAD1, DBN1, DCTN2, DCTN3, DDB1, DDOST, DDX1, DDX18, DDX20, DDX42, DDX47, DDX6, DGKK, DGKQ, DHCR7, DHRS7, DHRS7B, DHX15, DHX16, DHX30, DIAPH1, DIDO1, DIMT1, DLD, DNAAF5,
DNAJA1, DNAJA2, DNAJA4, DNAJB1, DNAJB12, DNAJC11, DNAJC6, DNAJC7, DNM1L, DNM2, DNMBP, DNMT1, DOCK1, DOCK5, DOCK6, DPM1, DRG1, DST, DSTN, DSTYK, DTYMK, DUSP3, DYNC1H1, DYNC1I2, DYNC1LI1,
DYNC1LI2, ECPAS, ECSIT, EDC4, EEA1, EEF1B2, EEF1E1, EEF1G, EEF2, EFHD2, EFTUD2, EHD1, EHD4, EIF2B1, EIF2B2, EIF2B3, EIF2B4, EIF2B5, EIF2D, EIF2S1, EIF2S3, EIF3B, EIF3C, EIF3F, EIF3I,
EIF3K, EIF3M, EIF4A1, EIF4A3, EIF4H, EIF5, EIF5B, EIF6, ELAVL1, ELMO1, ELMO3, ELOB, ELOC, EMD, EMG1, EML4, ENO1, EPB41, EPB41L1, EPB41L2, EPCAM, EPHA2, EPHX1, EPN1, EPRS1,
EPS15, EPS15L1, EPS8, EPS8L2, EPS8L3, ERGIC1, ERGIC3, ERLIN1, ERLIN2, ESD, ESYT1, ESYT2, EXOC1, EXOC2, EXOC3, EXOC4, EXOC5, EXOC6, EXOC7, EXOC8, EZR, FAF2, FAM162A, FAM186B, FANCD2,
FANCI, FAR1, FARSB, FASN, FAU, FCHO2, FCSK, FDFT1, FEN1, FERMT3, FGD4, FIG4, FKBP4, FKBP8, FLNA, FLNB, FLNC, FLOT1, FLOT2, FN1, FNBP1L, FNTA, FNTB, FRMPD3, FSCN1,
FUBP1, FUS, G3BP1, G6PD, GAA, GALE, GALK1, GANAB, GAPDH, GAR1, GART, GBE1, GBF1, GCN1, GDI1, GDI2, GDPD1, GET3, GET4, GID8, GIGYF1, GIGYF2, GLMN, GLRX3, GLUD1,
GLYR1, GMPS, GNA11, GNAI1, GNAI2, GNAI3, GNAS, GNB1, GNB1L, GNB3, GNE, GNPAT, GOLGA2, GOLGA7, GOLIM4, GOLPH3, GOPC, GOSR1, GOSR2, GP1BB, GPA33, GPAT4, GPN1, GPRC5A, GRB2,
GRIPAP1, GSK3B, GSTK1, GSTO1, GSTP1, GTF3C3, GTF3C5, GTPBP4, GYG1, H1-10, H1-5, H2AC1, H2AZ2, H2BC11, H2BC12L, H4C6, HACD3, HADHA, HADHB, HAX1, HBG1, HBZ, HCFC1, HDAC1, HEATR1,
HECTD1, HGS, HIP1, HK2, HLA-A, HLA-B, HLA-C, HM13, HMGA1, HMGB1, HMGB2, HNRNPD, HNRNPDL, HNRNPF, HNRNPH1, HNRNPH2, HNRNPK, HNRNPM, HOOK1, HP1BP3, HSD17B12, HSP90AA1, HSP90AB1, HSPA1B, HSPA5,
HSPA6, HSPA8, HSPBP1, HSPD1, HSPE1, HSPG2, HTT, HUWE1, IARS1, IDI1, IFIT5, IFRD1, IGF2BP2, IGF2BP3, IGF2R, IKBKE, ILF2, ILF3, ILK, ILKAP, IMMT, IMPDH2, IPCEF1, IPO4, IPO5,
IPO7, IPO8, IQGAP1, IQGAP2, IQGAP3, IRAK1, IRS4, IST1, ITGA2, ITGA3, ITGA4, ITGA5, ITGA6, ITGAV, ITGB1, ITGB4, ITGB5, ITSN2, IWS1, JAK1, KANK2, KARS1, KHDRBS1, KIDINS220, KIF1A,
KIF20B, KIF2A, KIF4A, KIF5A, KIF5B, KIFC1, KLC1, KLC2, KLC4, KLHDC2, KNTC1, KPNA2, KPNB1, KRAS, KRT1, KRT10, KRT18, KRT2, KRT31, KRT33B, KRT35, KRT36, KRT5, KRT85, KRT9,
KRTCAP2, LAMP1, LAMTOR3, LAP3, LARP1, LASP1, LCP1, LDHA, LDHB, LETM1, LGALS1, LGALS4, LGMN, LGR5, LIMS1, LIN7C, LMAN1, LMAN2, LMBR1, LMNB1, LMO7, LONP1, LPCAT1, LPCAT2, LRBA,
LRCH4, LRP10, LRPPRC, LRRC57, LRRC59, LRRFIP1, LSM12, LTN1, LYPLA1, LYPLA2, LYPLAL1, M6PR, MACF1, MACROD1, MAD2L1, MAGED2, MAIP1, MAP2K3, MAP2K4, MAP4, MAP7, MAPK1, MAPK14, MAPK3, MAPK7,
MAPK8, MAPK8IP3, MAPKAPK3, MAPRE1, MARCKS, MARCKSL1, MARK2, MARS1, MCAM, MCM2, MCM3, MCM4, MCM6, MDH2, MDN1, MED12, MED13, MED13L, MED14, MED15, MED16, MED17, MED20, MED23, MED24,
MED25, MED26, MED27, MED29, MED4, MED8, MED9, MIF, MINPP1, MLF2, MLLT11, MMS19, MOGS, MON2, MOSPD2, MPP1, MROH1, MRPL13, MRPL43, MRPS23, MRPS28, MRPS34, MRPS6, MRTO4, MSI2,
MSN, MTA2, MTDH, MTOR, MTREX, MTX1, MUC13, MVB12A, MVP, MX1, MYBBP1A, MYH10, MYH11, MYH14, MYH9, MYL12A, MYL12B, MYL4, MYL6, MYL6B, MYO18A, MYO1A, MYO1B, MYO1C, MYO1D,
MYO1E, MYO1F, MYO6, MYO7B, MYOF, NAA15, NAA38, NACA, NADSYN1, NAP1L1, NAP1L4, NAPA, NAPG, NARS1, NAT10, NCAPG, NCBP1, NCKAP1, NCLN, NDUFA13, NDUFA2, NDUFA5, NDUFA8, NDUFA9, NDUFAF3,
NDUFAF4, NDUFS1, NDUFS2, NDUFS3, NDUFS7, NDUFV2, NECAP2, NEDD4, NHP2, NIBAN2, NIPSNAP1, NLRX1, NOMO1, NOMO3, NONO, NOP56, NOP58, NPM1, NRAS, NRBP1, NSDHL, NSF, NSMCE3, NTPCR, NUCLEOLIN,
NUDC, NUP155, NUP188, NUP205, NUP210, NUP50, NUP93, OLA1, OSBP, OSBPL10, OSBPL8, OSGEP, OXSR1, PA2G4, PABPC1, PAFAH1B2, PAFAH1B3, PAICS, PARP1, PCBP1, PCBP2, PCM1, PCNA, PCYOX1, PDAP1,
PDCD10, PDCD4, PDCD5, PDCD6, PDCD6IP, PDHA1, PDHB, PDIA3, PDIA6, PDLIM5, PDS5A, PDS5B, PDXK, PELP1, PES1, PFDN2, PFKFB2, PFKL, PFKM, PFKP, PFN1, PGAM5, PGK1, PGRMC1, PGRMC2,
PHACTR4, PHB1, PHB2, PHF5A, PHGDH, PI4KA, PICALM, PIK3C2B, PIK3R1, PIKFYVE, PIN1, PIP, PIP4K2C, PITPNA, PITPNB, PKM, PKN2, PLA2G4A, PLA2G4B, PLAA, PLCB3, PLCD3, PLEC, PLEK2, PLEKHA2,
PLEKHA5, PLEKHA7, PLEKHF2, PLEKHG3, PLEKHH1, PLIN3, PLS1, PLXNB2, PMVK, PNKD, PNP, POLDIP2, POLR1C, POLR2A, POLR2B, POLR2C, POLR2H, PPIA, PPIB, PPID, PPIH, PPL, PPM1A, PPP1CA, PPP1CB,
PPP1CC, PPP1R7, PPP1R9B, PPP2CA, PPP2CB, PPP2R1A, PPP2R1B, PPP2R2A, PPP2R5C, PPP4R3A, PPP5C, PPP6C, PPT1, PRAF2, PRDX1, PRDX3, PRDX6, PRKAB1, PRKAG1, PRKAR2A, PRKCA, PRKCB, PRKCD, PRKDC, PRMT1,
PRMT5, PRPF19, PRPF4, PRPF8, PRPS2, PRRC1, PSEN1, PSMA2, PSMA3, PSMA4, PSMA5, PSMA6, PSMA7, PSMB1, PSMB2, PSMB3, PSMB5, PSMB6, PSMC5, PSMC6, PSMD11, PSMD12, PSMD13, PSMD2, PSMD3,
PSMD6, PSMD9, PSME3, PSMG1, PSMG2, PTER, PTGES2, PTGES3, PTGFRN, PTK2, PTOV1, PTP4A1, PTPN1, PTPN11, PTRH2, PTTG1IP, PUF60, PYCR2, PYGB, QARS, QKI, RAB10, RAB11A, RAB11B, RAB12,
RAB13, RAB14, RAB15, RAB17, RAB18, RAB19, RAB1A, RAB1B, RAB21, RAB23, RAB2A, RAB33B, RAB35, RAB3GAP1, RAB43, RAB4A, RAB5A, RAB5B, RAB6A, RAB7A, RAB8A, RAB9A, RABAC1, RABEP1, RABL3,
RABL6, RAC1, RAC2, RACGAP1, RACK1, RAD23A, RAD23B, RAE1, RAI14, RALA, RALB, RALY, RAN, RANBP1, RANBP17, RANBP9, RANGAP1, RAP1A, RAP1B, RAP1GDS1, RAP2B, RAPGEF4, RASL11A, RBBP4, RBM12,
RBSN, RBX1, RCC1, RCC2, RCN2, RDH11, RDH13, RDX, RFC3, RFT1, RHEB, RHOA, RHOB, RHOC, RHOG, RHOT1, RHOT2, RIF1, RIGI, RIMS1, RIN2, RIN3, RINT1, RMND1, RNH1,
RPA1, RPA2, RPA3, RPL10, RPL10A, RPL12, RPL13, RPL13A, RPL14, RPL15, RPL17, RPL18, RPL18A, RPL19, RPL21, RPL22, RPL23, RPL23A, RPL24, RPL26, RPL27, RPL27A, RPL28, RPL29, RPL3,
RPL31, RPL32, RPL35, RPL36, RPL38, RPL4, RPL5, RPL6, RPL7, RPL8, RPLP0, RPLP1, RPLP2, RPN1, RPN2, RPRD1B, RPS10, RPS14, RPS15, RPS16, RPS19, RPS2, RPS23, RPS24, RPS25,
RPS26, RPS27, RPS28, RPS3A, RPS4X, RPS6, RPS6KA5, RPS7, RPS8, RPSA, RRAS, RRAS2, RSF1, RSU1, RTCB, RTN3, RTN4, RTRAF, RUVBL1, RUVBL2, S100A7, S100A8, S100A9, SACM1L, SAMHD1,
SAR1A, SAR1B, SARNP, SARS1, SART3, SCAMP1, SCAMP2, SCAMP3, SCAP, SCARB2, SCCPDH, SCFD1, SCFD2, SCO2, SCP2, SCRIB, SDCBP, SDF4, SDHA, SEC22B, SEC23A, SEC23B, SEC24C, SEC31A, SEC61A1,
SEC61B, SEL1L, SELENBP1, SEPTIN10, SEPTIN11, SEPTIN14, SEPTIN2, SEPTIN7, SEPTIN8, SEPTIN9, SERBP1, SERPINB1, SERPINB6, SERPINH1, SET, SETD3, SF1, SF3A3, SF3B1, SF3B3, SFPQ, SFT2D3, SFXN1, SGK3, SGSM3,
SGTA, SH3GL2, SHB, SIGMAR1, SIPA1, SKP1, SLC16A1, SLC1A5, SLC25A1, SLC25A10, SLC25A11, SLC25A12, SLC25A13, SLC25A18, SLC25A3, SLC25A33, SLC25A4, SLC25A5, SLC25A6, SLC2A1, SLC2A14, SLC2A3, SLC30A9, SLC37A4, SLC3A2,
SLC7A1, SLC7A5, SLIRP, SLK, SMAD2, SMAD4, SMAP2, SMARCA4, SMC1A, SMC2, SMC3, SMC4, SMCHD1, SMG1, SNAP23, SNAP29, SND1, SNF8, SNPH, SNRNP70, SNRPA, SNRPA1, SNRPB, SNRPD3, SNRPE,
SNRPF, SNU13, SNX1, SNX12, SNX13, SNX14, SNX2, SNX3, SNX4, SNX5, SORBS1, SPAG5, SPECC1L, SPRR1B, SPTAN1, SPTBN1, SPTLC1, SPTLC2, SRI, SRM, SRP14, SRP54, SRP68, SRP72, SRPRB,
SRSF1, SRSF2, SRSF3, SRSF9, SSB, SSBP1, SSR1, SSR3, SSR4, SSRP1, ST13, ST13P4, STAG1, STAM, STAMBPL1, STARD10, STARD5, STAT1, STAT2, STAT3, STAT5B, STAU1, STEAP3, STIP1, STOM,
STOML2, STON2, STRAP, STRN3, STT3A, STT3B, STUB1, STX12, STX16, STX17, STX18, STX3, STX4, STX5, STX7, STXBP2, STXBP3, SUB1, SUCLA2, SUN2, SUPT16H, SUPT5H, SV2A, SWAP70, SYK,
SYNCRIP, SYNE2, SYNGR1, SYNGR2, SYNJ2BP, TAGLN2, TALDO1, TAP1, TAP2, TARS1, TARS2, TBC1D15, TBC1D17, TBC1D4, TBCD, TEC, TECR, TFAM, TFRC, TGM2, THOC2, TIA1, TIMM10, TIMM23, TIMM50,
TJP1, TJP2, TK1, TKFC, TKT, TLN1, TLN2, TM9SF1, TM9SF2, TM9SF4, TMED10, TMED2, TMED9, TMEM109, TMEM161A, TMEM205, TMEM33, TMPO, TMX1, TNFAIP8, TNPO1, TNPO2, TNPO3, TNS2, TOM1,
TOMM22, TOMM34, TOMM70, TOP1, TOP2A, TOR1AIP1, TP53BP2, TP53I3, TPD52, TPM3, TPR, TPT1, TPX2, TRAF6, TRAFD1, TRAP1, TRAPPC3, TRAPPC4, TRIM24, TRIM28, TRIP13, TRRAP, TTC1, TTC39B, TTC4,
TTC9C, TTI1, TTLL12, TUBA1B, TUBA1C, TUBB, TUBB2A, TUBB3, TUBB4A, TUBB4B, TUBB6, TUFM, TXLNA, TXLNG, TXN, TYMS, U2AF1, U2AF2, UBA1, UBC, UBE2C, UBE2L3, UBE2M, UBE2N, UBE2NL,
UBE2O, UBE3C, UBL5, UBQLN1, UBQLN2, UBR4, UBXN1, UCHL3, UFL1, UHRF1, ULK3, UNC45A, UNC93B1, UQCRC1, UQCRC2, URGCP, USE1, USH1C, USO1, USP15, USP39, USP7, USP8, USP9X, UTP18,
VAC14, VAMP3, VAMP7, VAMP8, VAPA, VAPB, VASP, VAT1, VAV2, VCAM1, VCL, VCP, VDAC1, VDAC2, VHL, VIM, VIPAS39, VPS16, VPS18, VPS25, VPS26A, VPS28, VPS29, VPS33A, VPS33B,
VPS35, VPS36, VPS37B, VPS4A, VPS4B, VPS51, VSNL1, VTA1, VTI1A, WASF2, WASHC2A, WASHC2C, WASHC3, WASHC4, WASL, WDR11, WDR36, WDR45, WNK1, WRNIP1, XPO1, XPO4, XPO5, XPO7, XPOT,
XRCC5, XRCC6, YARS1, YBX1, YES1, YME1L1, YTHDF2, YWHAB, YWHAE, YWHAG, YWHAH, YWHAQ, YWHAZ, ZFPL1, ZFYVE1, ZMPSTE24, ZNG1F, ZW10, ZWILCH, ZWINT, ZYX
